Organism: Homo sapiens
Source: miEAA, NPInter mature

microRNAs (1):
hsa-miR-3942-3p

microRNA set: Hsa circ 0001098
